# blindness

Organism: Homo sapiens
Source: Rat Genome Database disease ontology annotations
Evidence codes: EXP inferred from experiment; IAGP association of genotype and phenotype; IDA direct assay; ISO sequence orthology; ISS sequence or structural similarity

An eye disease characterized by a lack or loss of vision.

Genes annotated directly (34):
- ADA2 (adenosine deaminase 2): IAGP from ClinVar PMID:24552284
- AIPL1 (AIP like 1 HSP90 co-chaperone): susceptibility, IAGP PMID:10873396
- ALMS1 (ALMS1 centrosome and basal body associated protein): IAGP from ClinVar PMID:17594715
- AQP4 (aquaporin 4): IDA PMID:17702782
- ATIC (5-aminoimidazole-4-carboxamide ribonucleotide formyltransferase/IMP cyclohydrolase): EXP from CTD PMID:15114530
- CEP290 (centrosomal protein 290): IAGP from ClinVar PMID:16909394
- COL2A1 (collagen type II alpha 1 chain): IAGP from ClinVar PMID:25741868
- COL4A1 (collagen type IV alpha 1 chain): IAGP from ClinVar PMID:17078022
- EFEMP1 (EGF-like fibulin extracellular matrix protein 1): IAGP from ClinVar PMID:25741868
- GJA8 (gap junction protein alpha 8): IAGP from ClinVar PMID:23832966
- GRIA3 (glutamate ionotropic receptor AMPA type subunit 3): IAGP from ClinVar PMID:20716669
- HEXA (hexosaminidase subunit alpha): IAGP from ClinVar PMID:10083731
- LCA5 (lebercilin LCA5): EXP from CTD PMID:17546029
- LRBA (LPS responsive beige-like anchor protein): IAGP from ClinVar PMID:25741868
- MT-ND6 (mitochondrially encoded NADH dehydrogenase 6): IAGP from ClinVar PMID:25741868
- MYO15A (myosin XVA): ISO PMID:21479269 | induces, ISO PMID:21479269
- NDUFAF8 (NADH:ubiquinone oxidoreductase complex assembly factor 8): IAGP from ClinVar PMID:25741868
- NLGN4X (neuroligin 4 X-linked): IAGP from ClinVar PMID:18093521
- NMNAT1 (nicotinamide nucleotide adenylyltransferase 1): IAGP from ClinVar PMID:20301475
- NPTN (neuroplastin): IAGP from ClinVar PMID:25741868
- PEX6 (peroxisomal biogenesis factor 6): IAGP from ClinVar PMID:15542397
- PMPCA (peptidase, mitochondrial processing subunit alpha): IAGP from ClinVar
- RHO (rhodopsin): IAGP from ClinVar PMID:10967073
- RPE65 (retinoid isomerohydrolase RPE65): EXP from CTD PMID:16150724
- RTN4IP1 (reticulon 4 interacting protein 1): IAGP from ClinVar PMID:25741868
- SLC35A2 (solute carrier family 35 member A2): IAGP from ClinVar
- SLC7A14 (solute carrier family 7 member 14): ISS from MouseDO
- TAF1 (TATA-box binding protein associated factor 1): IAGP from ClinVar
- TBCK (TBC1 domain containing kinase): IAGP from ClinVar PMID:16199547
- TUBB2B (tubulin beta 2B class IIb): IAGP from ClinVar PMID:22591407
- VEGFA (vascular endothelial growth factor A): ISO PMID:23093773
- VSX2 (visual system homeobox 2): susceptibility, IAGP PMID:10932181
- WFS1 (wolframin ER transmembrane glycoprotein): IAGP from ClinVar PMID:11244483
- ZNF236 (zinc finger protein 236): IAGP from ClinVar PMID:25741868

Further genes annotated to more specific terms (75):
- ADGRV1 (adhesion G protein-coupled receptor V1)
- ARNT2 (aryl hydrocarbon receptor nuclear translocator 2)
- ARSG (arylsulfatase G)
- ATF6 (activating transcription factor 6)
- ATP6V1B1 (ATPase H+ transporting V1 subunit B1)
- BDNF (brain derived neurotrophic factor)
- C10orf105 (chromosome 10 open reading frame 105)
- CABP4 (calcium binding protein 4)
- CACNA1F (calcium voltage-gated channel subunit alpha1 F)
- CDH23 (cadherin related 23)
- CDK13 (cyclin dependent kinase 13)
- CEP250 (centrosomal protein 250)
- CIB2 (calcium and integrin binding family member 2)
- CISD2 (CDGSH iron sulfur domain 2)
- CLRN1 (clarin 1)
- CNGA3 (cyclic nucleotide gated channel subunit alpha 3)
- CNGB3 (cyclic nucleotide gated channel subunit beta 3)
- CNKSR1 (connector enhancer of kinase suppressor of Ras 1)
- COL4A4 (collagen type IV alpha 4 chain)
- CRX (cone-rod homeobox)
- CTBP1 (C-terminal binding protein 1)
- DGKQ (diacylglycerol kinase theta)
- DIAPH1 (diaphanous related formin 1)
- ESPN (espin)
- FGFRL1 (fibroblast growth factor receptor like 1)
- FZD4 (frizzled class receptor 4)
- GNAT2 (G protein subunit alpha transducin 2)
- HARS1 (histidyl-tRNA synthetase 1)
- HCN1 (hyperpolarization activated cyclic nucleotide gated potassium channel 1)
- HDAC6 (histone deacetylase 6)
- KIAA0586 (KIAA0586)
- KIF11 (kinesin family member 11)
- LOC126806529
- LOC129932519
- LOC129932532
- LOC129932535
- LOC129932544
- LOC132088648
- LOC132088651
- LOC132088654
- LOC132088660
- MMP1 (matrix metallopeptidase 1)
- MT-ND1 (mitochondrially encoded NADH dehydrogenase 1)
- MT-ND3 (mitochondrially encoded NADH dehydrogenase 3)
- MT-TS2 (mitochondrially encoded tRNA serine 2 (AGU/C))
- MYO7A (myosin VIIA)
- NBAS (NBAS subunit of NRZ tethering complex)
- NDP (norrin cystine knot growth factor NDP)
- OPN1LW (opsin 1, long wave sensitive)
- OPN1MW (opsin 1, medium wave sensitive)
- OPN1SW (opsin 1, short wave sensitive)
- OTOA (otoancorin)
- PCDH15 (protocadherin related 15)
- PDE6C (phosphodiesterase 6C)
- PDE6H (phosphodiesterase 6H)
- PDZD7 (PDZ domain containing 7)
- PITX2 (paired like homeodomain 2)
- PPP1R15A (protein phosphatase 1 regulatory subunit 15A)
- PROM1 (prominin 1)
- PRPH2 (peripherin 2)
- PRPS1 (phosphoribosyl pyrophosphate synthetase 1)
- PSAP (prosaposin)
- PUS7 (pseudouridine synthase 7)
- RYR1 (ryanodine receptor 1)
- SLC4A7 (solute carrier family 4 member 7)
- TAFAZZIN (tafazzin, phospholipid-lysophospholipid transacylase)
- TANC2 (tetratricopeptide repeat, ankyrin repeat and coiled-coil containing 2)
- TIMM8A (translocase of inner mitochondrial membrane 8A)
- TSPAN12 (tetraspanin 12)
- USH1C (USH1 protein network component harmonin)
- USH1G (USH1 protein network component sans)
- USH2A (usherin)
- USH2A-AS1 (USH2A antisense RNA 1)
- WHRN (whirlin)
- ZFHX4 (zinc finger homeobox 4)

Identifier: DOID:1432
Synonyms: acquired blindness; amauroses; amaurosis; complete blindness; hysterical blindness; legal blindness
Parent terms: is a eye disease; is a Vision Disorders
Child terms with annotated genes: Norrie disease (3); cortical blindness (1); color blindness (16); Amaurosis Fugax (2); Deaf-Blind Disorders (51); Webb-Dattani Syndrome (1); Hemianopsia (3)
